# PANC0403_PANCREAS

Organism: Homo sapiens
Source: Harmonizome dataset CCLE Cell Line Proteomics
Set type: cell line
Association: gene-cell line associations by differential expression of genes across cell lines
Measurement: protein expression by mass spectrometry

Pancreatic Adenocarcinoma cell line (Cancer Cell Line Encyclopedia)

Genes (359):
SH3BGRL3, GALK1, NR5A1, TSPAN6, MRPS21, HPF1, LIN9, KLF12, PAK2, HNRNPAB, HEMK2, CIAO2B, SURF6, RIC8A, BCL2L11, SNAPC3, SNX6, TPST2, NAA50, OTUD5, MYL4, NSL1, TIFA, LRRFIP1, KIAA0586,
PAIP2, SNAP29, CARHSP1, DTNBP1, TRMT13, TMEM38B, MIS18A, AKT1, UBE2R2, TBC1D13, SUMO3, PRUNE2, THADA, DHX36, POMGNT2, LRATD1, UBE2NL, SHPK, TTC27, RAPGEF6, RPLP0, GINS1, MRPL57, SNX3, ISOC1,
CUX1, NIPSNAP1, MLH1, CCDC12, KDM4A, EXOSC10, CARNMT1, UCK1, HGH1, MPP3, FGD6, ACP3, SGF29, HTATSF1, ZC3HAV1, ZMAT3, CYRIA, UBE2H, AAMP, ALKBH7, RAD23A, PYM1, AP2A1, MRPL40, KIF11,
NEFL, NCAPG, CHCHD1, PRRC2C, IGFBP3, PPP1R8, PEAK1, RBM17, NBEAL2, SNRNP27, PRR14L, ARV1, UBE2M, CHD4, PTPN7, PGLS, RGS14, DENND10, COX17, MRPL41, RANGAP1, TNFSF13B, ITPKC, HMGA1, LTBP1,
TUFT1, EREG, GALNT7, CCNDBP1, ACP1, AMOTL1, DHX33, YARS2, CNN1, ATP6V1E1, CCDC61, STON2, PPP2R5A, PXDN, TRIR, ERAP1, DPH2, PMEL, CNOT10, HIP1, WASH2P, HSD17B10, ENPP1, POGK, UACA,
PSMD12, CIZ1, ANKRD50, XYLB, HERC2, HNRNPM, ATP5PB, INPP5B, XRCC6, TMEM177, ABCB1, ANXA8, QTRT2, C9orf40, MYO9B, POLR3GL, KIF5A, PNP, HERC1, SLF2, DAGLB, KNTC1, PACS1, ATG13, TIAM2,
MRPL4, PSMC3IP, MRTFB, POLR3A, GLS, ALB, PITHD1, CARMIL2, CHD9, SARAF, KLF16, PTPRM, COX20, SCNM1, KDM5B, PEF1, NUCB2, PRPF31, KANSL3, ARID4A, PANK1, YY1AP1, COG8, STOM, HSPA1A,
HADHB, ZNF280C, IMMT, FMR1, IL17RA, LMO7, LIMD2, RPL35, C1R, TONSL, DVL2, AKAP11, FOXO3, MDN1, TDG, RIPK2, MARF1, TIAL1, SRSF10, ELAVL4, SELENOH, DDX20, RACK1, MEF2A, NBEA,
TRIM22, COPB1, KRT1, CARD11, HEBP2, SCN11A, AHSA1, PUF60, FUBP3, UBXN2B, SPARC, DDB1, IFT54, MAP2K3, TPI1, AGPAT5, ULBP1, CRTC1, CRK, OSBPL8, DXO, TOP1, BCAP31, PET117, HPRT1,
ATP5IF1, DMAC2L, DPCD, CYB5R2, SEC23B, ARFGAP3, SLC39A8, ARSL, ATL3, DUSP3, AHCYL1, HSBP1, MICU1, NTPCR, COX6B1, ARHGAP31, SETD3, SF3B5, ZBTB43, TMEM131, NSFL1C, TAF9, SCP2, PPP3R2, THOC1,
ERH, HSPA8, RBBP8, ETFA, ITPR3, SNIP1, LRBA, MICOS10, ESYT1, ZCCHC7, TMEM126A, PSMA3, TBCB, FEZ2, ERBB2, MED19, CNOT3, NAPA, LIPE, CCS, ARL6IP6, MTAP, TAPT1, PDK3, DPEP1,
TBC1D22B, FLOT2, SMARCB1, ANK3, FAHD2A, HYOU1, SPOCK1, BORCS5, ATP5MG, PCBP2, EIF2B2, CKAP2L, CCN3, TMA16, CGGBP1, CAV1, CARM1, CNOT12, PRRC2A, RCOR1, CHMP5, SH3GLB1, TXNDC9, SUPT7L, MEAF6,
MDH1, FGD3, RCOR3, BRD8, DDX49, FRK, GRN, MEMO1, HNRNPA0, SOD3, RPLP2, BHMT, STMN1, MCM5, TPM2, RAD54L2, PALM3, GPS2, SULT2B1, PPIE, NAMPT, ITGAV, PDLIM7, ALDH3A2, B4GALT4,
ANKRD46, PARS2, EPHB4, CANX, TPMT, PPP2R5C, PRKRIP1, YRDC, GIGYF1, PACSIN2, DCTN4, TUBB2A, ABL1, SRP14, UPF3B, VPS50, DIDO1, DDX47, UBP1, FBXL12, GMPS, TOMM40, MGAT2, ARHGEF1, TSPAN9,
CUEDC2, CHFR, PPP2R2A, RIGI, ATP8B1, MAP1S, QDPR, WDR74, DHX37

Link: https://depmap.org/portal/cell_line/PANC0403_PANCREAS
